# DDIT3 (DNA damage inducible transcript 3)

Organism: Homo sapiens
Source: ChEA3 tissue library, innate immunity
Content: genes co-expressed with the factor in samples of this tissue

Co-expressed genes (300):
PPP1R15A, IFRD1, ZFAND2A, GCNA, DNAH17, FBXW10B, DNAJB11, DNAJB1, XRCC6P1, HSPA1B, SELENOK, AMBP, MNMIP1, TUBB8P7, HSPA1A, AKAP17A, CRYBA4, CHMP1B, RP11-667F9.1, TMIE, VTCN1, GADD45B, FOSB, VIP, ARL14EPL,
NR4A2, RPL9P29, HKDC1, INTS4P2, BCAS2, MAP1LC3B, NR4A1, CDK11A, DRC4, ZSCAN12P1, SH3GL1P3, PDE2A, PER1, NRARP, RGS1, SLC25A18, JMJD6, CRYAB, DNAJA4, FTCD, CHORDC1, NR1D1, RRAD, HES1, PHLDA2,
SPX, GZF1, HSPA5, FBXO47, HEXIM1, ZFP36, TGIF1, ABCF1, CLASRP, KLF10, GDF15, DNTTIP2, DPH1, FAM50A, SIRT7, CSRNP1, C1QTNF12, ZNF331, JOSD1, MIDN, RP11-295K3.1, DHX34, BAG3, CXCL2, TRIM16,
TCAP, C1orf52, SCNN1D, NQO1, GADD45G, TRARG1, MOAP1, IL20, SNORC, RAPSN, CYP2D7, CLK1, ZNF165, OXCT2P1, KRTAP3-2, KLF4, GARIN4, TIMM17A, RP11-434D12.1, BHLHE40, MYBPC3, OC90, AMZ2P1, ARFGAP1, SAP30BP,
TRIM16L, INTS4P1, RP11-456P18.2, ATF3, JUNB, SEC61G, PHACTR1, NDEL1, STX4, SESN2, RASD2, PQBP1, SLC25A33, ARL4A, ZNF90P2, TRPC2, VPS37B, UPP1, DNAJC25, TRA2B, CACYBPP2, GSTA3, BUD31, USE1, CFAP95,
MT1X, AP000619.5, CHMP4BP1, ISY1, CCDC12, PLK3, CRY2, NUDC, HSPA1L, NBPF25P, DDRGK1, REC8, AIFM3, FOSL2, EIF1, RP4-756H11.5, CASKP1, PPIF, CARS1, MOB4, CT45A11P, HSPE1P26, KRTAP19-5, SERTAD1, SQSTM1,
CASQ1, LSMEM1, TRMT5, SNAI1, SLC27A6, ICAM4, DNASE1L2, BBC3, CDH16, ELMO3, BMP15, OXSR1, ZFTRAF1, CD99P1, CCDC174, NGDN, TTC1, DNAJB9, IER2, SRSF3, MANF, XAB2, AC104650.1, IER3, VGF,
CPLX3, TEX29, OSER1, IL24, ZBTB43, ZNF622, ARC, BTBD17, FBXW4P1, FAM53C, LRRC70, AKIRIN2, GPR3, AKAP8L, AC104057.1, GABARAPL1, SLU7, ARFIP2, CLK3, GUK1, TIPARP, NFKBID, MAP2K3, DVL1, CRLF1,
SARS1, IFITM10, ANKRD24, HBEGF, MRNIP, ING1, KLHL21, SLC26A3, PARP6, POR, DSPP, MOB2, RGCC, CENATAC, HPX, USP36, ATF4, MEPCE, SCML1, RP11-437B10.1, STARD10, CHRNA4, TAMALIN, HAUS8, AP5Z1,
TBC1D15, JUN, SLC6A3, CSF2, AREG, NFKBIB, FOSL1, CDK11B, CCDC9, MFSD6L, HSPD1P10, PAPPA2, MAFK, DUSP10, SLC19A2, CTDP1, PTS, SGTA, CLDN14, DDX39BP2, SYAP1, PTGR1, PHF1, LIN37, MIB2,
ATP5MC1P1, RP11-9M16.3, TMEM81, TMEM95, CNST, PLK2, NENF, WDR83, LENG1, NANS, FREY1, MYL1, GALR2, AC012512.1, SPATA2L, CDC42BPG, GARS1, FXYD5, FAM3D, PDRG1, FABP6, FOS, RP11-779O18.2, CFD, SMTN,
RARA, RP11-310H4.6, ATG4B, CWC25, TBCA, KLF6, CCNL1, HSD17B14, UBC, TAF13, DAPK3, RP3-395C13.1, RP1-99E18.2, ATG4D, ERP29, ALDH3A1, TNNT3, ETF1, TMEM88, TRAPPC2B, ULBP2, TAS1R1, UFD1, RALGDS, YJU2
